Phenotype: neuroblast NB2-5
Species: Drosophila melanogaster
Database: FlyBase phenotype annotations (phenotypic class, or the anatomical structure affected)
Description: Neuroblast that delaminates at S1 and generates a diverse array of cell types during the embryonic stage, including a motorneuron, interneurons, glial cells and glia (Schmid et al., 1999). In the embryo, one of these cells can be found in each hemisegment from S2-A9 (Birkholz et al., 2013; Urbach et al., 2016). In the larva, it resumes proliferation in T1 to A1 segments (Lacin and Truman, 2016; Marin et al., 2024). The neurons that develop from this neuroblast after larval hatching form postembryonic lineage 17 (Lacin and Truman, 2016).
Identifier: FBbt:00001374
Synonyms: lineage 17 neuroblast; lineage NB2-5 neuroblast; NB 17; neuroblast 17; neuroblast NB2-5
Parent terms: is a stage 1 neuroblast; is a neuroglioblast; is a segmentally-repeated neuroblast

Genes whose perturbation gives this phenotype (2):
- mid (midline): mid<GA174> PMID:16499900
- SoxN (SoxNeuro): SoxN<U6-35> PMID:12183374; SoxN<GA1192> PMID:12183372
